Organism: Mus musculus
Source: Alliance of Genome Resources curated wild-type expression
Aspect: anatomical structure

Genes expressed here (5):
- Chat (choline O-acetyltransferase): (TS28, RNA in situ) PMID:25071457
- Slc17a6 (solute carrier family 17 (sodium-dependent inorganic phosphate cotransporter), member 6): (TS28, RNA in situ) PMID:33055197
- Dbh (dopamine beta hydroxylase): (TS28, RNA in situ) PMID:25071457
- Hspb8 (heat shock protein family B (small) member 8): (TS28, RNA in situ) PMID:22213583
- Gad2 (glutamic acid decarboxylase 2): (TS28, RNA in situ) PMID:33055197

Structure: laterodorsal tegmental nucleus
Identifier: EMAPA:35490
Parent terms: is a brainstem nucleus; part of pons
